Anterior Horn Cell Disease
Homo sapiens, DisGeNET, all sources

UMLS: C0154681
Class: Disease or Syndrome

Score 0.3 or more (4):
SOD1, VIM, PNPLA6, PRDX3

Score 0.1 to 0.3 (2):
- GLE1 (GLE1 RNA export mediator)
- IGHMBP2 (immunoglobulin mu DNA binding protein 2)

Score below 0.1, mostly text-mined (2):
SMN1, VRK1
